# Hexahydro-1,3,5-trinitro-1,3,5-triazine (RDX)

Organism: Mus musculus
Source: miEAA, SM2miR mature

microRNAs (110):
mmu-miR-29a-3p mmu-miR-451a mmu-miR-222-3p mmu-miR-423-5p mmu-miR-30e-5p mmu-miR-598-3p mmu-miR-25-3p mmu-miR-744-5p mmu-miR-191-5p mmu-miR-7a-5p mmu-miR-376b-3p mmu-miR-146b-5p mmu-miR-433-3p mmu-miR-126a-3p mmu-miR-709 mmu-miR-15a-5p mmu-miR-320-3p mmu-miR-204-5p mmu-miR-151-5p mmu-miR-103-3p mmu-miR-429-3p mmu-miR-107-3p mmu-miR-9-3p mmu-miR-383-5p mmu-miR-802-5p
mmu-miR-99a-5p mmu-miR-30d-5p mmu-miR-26a-5p mmu-miR-10b-5p mmu-let-7b-5p mmu-miR-218-5p mmu-miR-200b-3p mmu-miR-328-3p mmu-miR-22-3p mmu-miR-1a-3p mmu-miR-24-3p mmu-miR-183-5p mmu-miR-145a-5p mmu-miR-27a-3p mmu-let-7e-5p mmu-miR-20a-5p mmu-miR-181b-5p mmu-miR-128-3p mmu-miR-29c-3p mmu-miR-152-3p mmu-miR-30a-3p mmu-miR-129-2-3p mmu-miR-705 mmu-miR-34a-5p mmu-miR-7a-1-3p
mmu-miR-30a-5p mmu-miR-122-5p mmu-miR-335-5p mmu-miR-139-5p mmu-miR-182-5p mmu-miR-199a-3p mmu-miR-181a-5p mmu-miR-129-5p mmu-miR-200a-3p mmu-miR-214-3p mmu-let-7a-5p mmu-miR-667-3p mmu-let-7c-5p mmu-miR-26b-5p mmu-miR-99b-5p mmu-miR-674-5p mmu-miR-185-5p mmu-miR-486a-5p mmu-let-7g-5p mmu-miR-361-5p mmu-miR-23b-3p mmu-miR-181d-5p mmu-miR-187-3p mmu-miR-98-5p mmu-miR-770-3p
mmu-miR-29b-3p mmu-miR-148a-3p mmu-miR-101a-3p mmu-miR-1224-5p mmu-miR-93-5p mmu-miR-30e-3p mmu-miR-206-3p mmu-miR-16-5p mmu-miR-497a-5p mmu-miR-194-5p mmu-miR-125b-5p mmu-miR-574-5p mmu-miR-411-5p mmu-miR-762 mmu-miR-690 mmu-let-7d-5p mmu-miR-200c-3p mmu-miR-134-5p mmu-miR-92a-3p mmu-miR-195a-5p mmu-miR-23a-3p mmu-miR-101b-3p mmu-miR-15b-5p mmu-miR-125a-5p mmu-miR-137-3p
mmu-miR-192-5p mmu-miR-30c-5p mmu-miR-27b-3p mmu-let-7i-5p mmu-miR-143-3p mmu-miR-330-3p mmu-miR-466f-3p mmu-miR-124-3p mmu-miR-28a-5p mmu-let-7f-5p
